microRNA set: Aortic Aneurysm, Thoracic
Species: Homo sapiens
Database: miEAA, HMDD precursor

microRNAs (15):
hsa-mir-30b, hsa-mir-1-1, hsa-mir-29b-1, hsa-mir-30d, hsa-mir-1-2, hsa-mir-29c, hsa-mir-30c-1, hsa-mir-30e, hsa-mir-29a, hsa-mir-30a, hsa-mir-133a-1, hsa-mir-133a-2, hsa-mir-29b-2, hsa-mir-21, hsa-mir-30c-2
